Organism: Homo sapiens
Source: Harmonizome dataset PFOCR Pathway Figure Associations 2023
Set type: pathway

Genes (7):
EGF GRB2 HBEGF MTOR PTEN SRC TGFA

Gene set: PMC2887084__F1
New Strategies in Head and Neck Cancer: epidermal growth factor receptor inhibition in head and neck cancer. (Pathway Figure Optical Character Recognition, )
Study: PMC2887084
Link: https://pfocr.wikipathways.org/figures/PMC2887084__F1.html
